Organism: Rattus norvegicus
Source: Rat Genome Database, Mammalian Phenotype annotations

Genes whose perturbation gives this phenotype (1):
- Nell1 (neural EGFL like 1): PMID:12235118

Further genes annotated to more specific terms (9):
Cftr Csf1 Csf1r Edaradd Mecp2 Nfe2l2 Nppc Pax6 Prkg2

Phenotype: abnormal craniofacial bone morphology
any structural anomaly of the cranial or facial bones
Identifier: MP:0002116
Synonyms: skeletal: craniofacial defects
Parent terms: is a abnormal craniofacial morphology; is a abnormal axial skeleton morphology
Child terms with annotated genes: abnormal cranium morphology (9)
